Set: PMC11216188-peerj-12-17616-s013.pdf-219-ZNF385A_ZNF385A
Species: Homo sapiens
Database: Harmonizome dataset Rummagene Transcription Factor Associations 2026
Study: PMC11216188
Set type: transcription factor
Association: gene-transcription factor associations from automated text-mining of biomedical literature
Measurement: association by text-mining

Genes (40):
- ANKRD52 (ankyrin repeat domain 52)
- ATP5F1B (ATP synthase F1 subunit beta)
- BAZ2A (bromodomain adjacent to zinc finger domain 2A)
- BLOC1S1 (biogenesis of lysosomal organelles complex 1 subunit 1)
- CD63 (CD63 molecule)
- CDK2 (cyclin dependent kinase 2)
- CNPY2 (canopy FGF signaling regulator 2)
- COQ10A (coenzyme Q10A)
- CS (citrate synthase)
- DGKA (diacylglycerol kinase alpha)
- DNAJC14 (DnaJ heat shock protein family (Hsp40) member C14)
- ERBB3 (erb-b2 receptor tyrosine kinase 3)
- ESYT1 (extended synaptotagmin 1)
- GDF11 (growth differentiation factor 11)
- IKZF4 (IKAROS family zinc finger 4)
- IL23A (interleukin 23 subunit alpha)
- ITGA5 (integrin subunit alpha 5)
- ITGA7 (integrin subunit alpha 7)
- MMP19 (matrix metallopeptidase 19)
- MYL6 (myosin light chain 6)
- MYL6B (myosin light chain 6B)
- NABP2 (nucleic acid binding protein 2)
- NCKAP1L (NCK associated protein 1 like)
- ORMDL2 (ORMDL sphingolipid biosynthesis regulator 2)
- PA2G4 (proliferation-associated 2G4)
- PAN2 (poly(A) specific ribonuclease subunit PAN2)
- PDE1B (phosphodiesterase 1B)
- PYM1 (PYM1 exon junction complex associated factor)
- RAB5B (RAB5B, member RAS oncogene family)
- RBMS2 (RNA binding motif single stranded interacting protein 2)
- RNF41 (ring finger protein 41)
- RPL41 (ribosomal protein L41)
- RPS26 (ribosomal protein S26)
- SARNP (SAP domain containing ribonucleoprotein)
- SMARCC2 (SWI/SNF related BAF chromatin remodeling complex subunit C2)
- SPRYD4 (SPRY domain containing 4)
- STAT2 (signal transducer and activator of transcription 2)
- SUOX (sulfite oxidase)
- TIMELESS (timeless circadian regulator)
- ZC3H10 (zinc finger CCCH-type containing 10)
